Set: Human papillomavirus 17 early protein (gene: E7)
Species: Homo sapiens
Database: Enrichr library Virus-Host PPI P-HIPSTer 2020
Set type: human proteins that interact, or are predicted to interact, with a virus or viral protein
Resource: http://phipster.org/

Genes (38):
RBL2, SUMO1, TRIM28, VARS1, RB1, KIR3DS1, RBL1, CCNB1, ELAVL1, BRCA1, VCAM1, TXN, EZR, GRB2, TP53, EGFR, ITGA4, SRC, ATM, UBC, ARHGEF4, PFAS, STAT1, PCBP2, HNRNPK,
UBD, TARS1, MSN, IGF2BP3, FN1, CSNK2A1, SMAD3, OOEP, SUMO2, SQSTM1, RAD23B, STAT3, CD8A
